Structure: pectoral fin radial
Species: Danio rerio
Database: Alliance of Genome Resources curated wild-type expression
Description: Radial which develops from the pectoral fin endoskeletal disc, supports the pectoral lepidotrichia or fin rays and connects the lepidotrichia with the primary pectoral girdle.
Identifier: ZFA:0001586
Synonyms: pectoral fin radials
Parent terms: is a radial; part of pectoral fin skeleton
Child terms with annotated genes: pectoral fin proximal radial (1)
Aspect: zebrafish anatomy

Genes expressed here (1):
- sod3b (superoxide dismutase 3, extracellular b): (Adult, RT-PCR) PMID:33476796

Further genes annotated to more specific terms (1):
edar
